Organism: Caenorhabditis elegans
Source: WormBase anatomy annotations
Further genes annotated only to more specific terms: 2670

Genes expressed here (47):
- vha-5 (V-type proton ATPase 116 kDa subunit a 2): WBPaper00028924
- let-413 (PDZ domain-containing protein;Protein Scribble homolog let-413): WBPaper00004214
- aqp-8 (Aquaporin-9): WBPaper00041981
- ptr-8 (SSD domain-containing protein): partial, WBPaper00005281
- dex-1 (Dendrite extension defective protein 1): WBPaper00055692
- dpy-22 (Mediator of RNA polymerase II transcription subunit 12): WBPaper00005281
- vha-1 (V-type proton ATPase 16 kDa proteolipid subunit c 1): WBPaper00002899
- sfrp-1 (NTR domain-containing protein;Secreted frizzled-related protein 1;Secreted frizzled-related protein 5-like): uncertain, WBPaper00038522
- lips-7 (LIPaSe related;Triacylglycerol lipase): WBPaper00046138
- cnnm-1 (Metal transporter cnnm-1): WBPaper00050045
- pqn-57 (Prion-like-(Q/N-rich)-domain-bearing protein): WBPaper00045960
- rga-2 (Rho GTPase-activating protein 20): WBPaper00030733
- memo-1 (Protein MEMO1;Protein memo-1 homolog): WBPaper00050656
- clec-166 (C-type lectin domain-containing protein): partial, WBPaper00005281 | uncertain, WBPaper00005281
- vha-2 (V-type proton ATPase 16 kDa proteolipid subunit c 3): WBPaper00002899
- cnnm-3 (Metal transporter cnnm-3): WBPaper00050045
- mnm-2 (Zinc finger protein mnm-2): WBPaper00031067
- C34F6.10 (Fibronectin type-III domain-containing protein): uncertain, WBPaper00036040
- trp-4 (Ion transport domain-containing protein): WBPaper00060815
- ztf-2 (Zinc finger protein ztf-2): WBPaper00027683
- ztf-6 (Zinc finger protein ztf-6): WBPaper00027683
- ztf-3 (C2H2-type domain-containing protein): WBPaper00027683
- mai-1 (ATPase inhibitor mai-1, mitochondrial): WBPaper00052941
- ptr-4 (SSD domain-containing protein): WBPaper00062109
- let-7 (ncRNA): WBPaper00032329
- ZK899.2 (DUF7802 domain-containing protein): WBPaper00002319
- alg-1 (Protein argonaute-1): WBPaper00040911
- nas-23 (Zinc metalloproteinase nas-23): WBPaper00035910
- atf-8 (BZIP domain-containing protein): uncertain, WBPaper00029055
- ifa-4 (Intermediate filament protein ifa-4): WBPaper00006137; WBPaper00053796
- mua-3 (Transmembrane cell adhesion receptor mua-3): WBPaper00004799
- egl-26 (Egg-laying defective protein 26): WBPaper00031556
- bus-5 (dTDP-D-glucose 4,6-dehydratase): WBPaper00065106
- sem-4 (Spalt-like protein sem-4): WBPaper00031556
- ifa-1 (Intermediate filament protein A;Intermediate filament protein ifa-1): WBPaper00004761; WBPaper00006137
- pat-12 (Protein pat-12): WBPaper00037850
- famk-1 (Extracellular serine/threonine protein kinase CeFam20): WBPaper00058593
- akt-2 (Serine/threonine-protein kinase akt-2): WBPaper00003173
- dmd-6 (DM domain-containing protein): WBPaper00042262
- ets-4 (Transcription factor ets-4): partial, WBPaper00037624
- dnj-27 (DnaJ homolog subfamily C member 10;Thioredoxin domain-containing protein): WBPaper00042360
- ifb-1 (Intermediate filament protein ifb-1): WBPaper00004761; WBPaper00006137
- che-14 (SSD domain-containing protein): WBPaper00004384
- xrn-1 (5'-3' exoribonuclease 1): WBPaper00006308
- alg-2 (Protein argonaute-1): WBPaper00040911
- vha-4 (V-type proton ATPase 21 kDa proteolipid subunit c''): WBPaper00002899
- pha-4 (Defective pharyngeal development protein 4): WBPaper00003134; WBPaper00035968

Genes expressed here: WBPaper00029055 (5):
- atf-6 (Transcription factor atf-6 homolog)
- dmd-7 (DM domain-containing protein)
- dve-1 (Homeobox protein dve-1)
- lim-7 (LIM/homeobox protein lim-7)
- nhr-41 (Nuclear Hormone Receptor family;Nuclear hormone receptor E75;Nuclear receptor)

Genes expressed here: WBPaper00042184 (15):
ins-8, ins-3, ins-5, ins-15, ins-12, ins-35, ins-1, ins-22, ins-13, ins-10, ins-11, ins-36, ins-7, ins-17, ins-34

Structure: rectum
The passage from the posterior intestine, from the rectal valve to the opening to the exterior.
Identifier: WBbt:0005773
Parent terms: is a hermaphrodite-specific; part of alimentary system
Child terms with annotated genes: rectal valve cell (244); rectal gland cell (1295); rectal epithelium (1566); rectal muscle (323)
